pyridoxine metabolic process
Saccharomyces cerevisiae S288C, Gene Ontology annotations

The chemical reactions and pathways involving pyridoxine, 2-methyl-3-hydroxy-4,5-bis(hydroxymethyl)pyridine, one of the vitamin B6 compounds. Pyridoxal, pyridoxamine and pyridoxine are collectively known as vitamin B6, and are efficiently converted to the biologically active form of vitamin B6, pyridoxal phosphate.

Identifier: GO:0008614
Synonyms: pyridoxine metabolism
Parent terms: is a vitamin B6 metabolic process
Child terms with annotated genes: pyridoxine biosynthetic process (6)
Aspect: biological process
Evidence codes: IBA biological aspect of ancestor; IDA direct assay; IEA electronic annotation

Genes annotated directly (3):
- SNO3 (putative pyridoxal 5'-phosphate synthase): involved in, IDA PMID:9791124; IBA; IEA
- SNO1 (putative pyridoxal 5'-phosphate synthase): involved in, IBA; IEA
- SNO2 (putative pyridoxal 5'-phosphate synthase): involved in, IBA; IEA

Further genes annotated to more specific terms (5):
PDX3 RKI1 SNZ1 SNZ2 SNZ3
